Organism: Mus musculus
Source: CellMarker 2.0
Tissue: Brain
Condition: Hodgkin Lymphoma

Marker genes (2):
- Cd68 (CD68 antigen): experiment (PMID 34857027)
- Ido1 (indoleamine 2,3-dioxygenase 1): experiment (PMID 34857027)

Cell type: Macrophage, Brain, Hodgkin Lymphoma
Cell Ontology: CL:0000235
Papers: DropletQC: improved identification of empty droplets and damaged cells in single-cell RNA-seq data. Genome biology 2021 (PMID 34857027)
